HISTONE DEACETYLASE INHIBITOR
Homo sapiens, Harmonizome dataset DGIdb Drug Targets 2026

Link: https://dgidb.org/results?searchType=drug&searchTerms=HISTONE DEACETYLASE INHIBITOR
Set type: drug
Association: protein-drug associations by data aggregation and curation
Measurement: association by data aggregation

Genes (8):
- CDKN1C (cyclin dependent kinase inhibitor 1C)
- SCG5 (secretogranin V)
- NR4A1 (nuclear receptor subfamily 4 group A member 1)
- APC (APC regulator of Wnt signaling pathway)
- MYC (MYC proto-oncogene, bHLH transcription factor)
- CXCL8 (C-X-C motif chemokine ligand 8)
- RET (ret proto-oncogene)
- ABCB1 (ATP binding cassette subfamily B member 1)
